wide coronal suture
Mus musculus, Mouse Genome Informatics, Mammalian Phenotype annotations of single-gene genotypes

an abnormally increased width of the coronal suture for age-related norms

Identifier: MP:0030351
Synonyms: broad coronal suture; broadened coronal suture; large coronal suture; wide frontoparietal suture; wide spaced coronal suture; widened coronal suture
Parent terms: is a abnormal coronal suture morphology; is a wide cranial sutures

Genes whose perturbation gives this phenotype (3):
- Ednra (endothelin receptor type A): Ednra<m1Mhda>/Ednra<m1Mhda> PMID:27671791
- Tbx1 (T-box 1): Tbx1<tm1.1Dsr>/Tbx1<tm1.1Dsr> PMID:25209980
- Ibsp (integrin binding sialoprotein): Ibsp<tm1Jeau>/Ibsp<tm1Jeau> PMID:25963390
